Set: HP_CAROTID_ARTERY_TORTUOSITY
Species: Homo sapiens
Database: MSigDB 2026.2.Hs, Human Phenotype Ontology
Description: Carotid artery tortuosity. Abnormal tortuous (i.e., twisted) form of the carotid arteries. [https://orcid.org/0000-0002-0736-9199]
Exact source: HP:0005302

Members (6):
EMILIN1, PCGF2, IPO8, COL5A1, ATP7A, SMAD2
